BTBD1
Homo sapiens, Enrichr library BioPlex 2017

Set type: proteins that physically interact with the named protein or belong to its complex
Resource: http://bioplex.hms.harvard.edu/

Genes (44):
- AGMAT (agmatinase (putative))
- BMP7 (bone morphogenetic protein 7)
- BOD1 (biorientation of chromosomes in cell division 1)
- BTBD2 (BTB domain containing 2)
- C9orf78 (chromosome 9 open reading frame 78)
- CCDC74B (coiled-coil domain containing 74B)
- CDC42SE1 (CDC42 small effector 1)
- CIRSR (corepressor of RBPJ and splicing regulator)
- COPS2 (COP9 signalosome subunit 2)
- COPS3 (COP9 signalosome subunit 3)
- COPS4 (COP9 signalosome subunit 4)
- COPS5 (COP9 signalosome subunit 5)
- COPS6 (COP9 signalosome subunit 6)
- COPS7A (COP9 signalosome subunit 7A)
- COPS7B (COP9 signalosome subunit 7B)
- COPS8 (COP9 signalosome subunit 8)
- CPN1 (carboxypeptidase N subunit 1)
- CSNK1E (casein kinase 1 epsilon)
- CUL3 (cullin 3)
- DENR (density regulated re-initiation and release factor)
- EPN3 (epsin 3)
- FXR2 (FMR1 autosomal homolog 2)
- GLMN (glomulin)
- GPS1 (G protein pathway suppressor 1)
- IKZF1 (IKAROS family zinc finger 1)
- IQUB (IQ motif and ubiquitin domain containing)
- LGALS13 (galectin 13)
- LRRC4C (leucine rich repeat containing 4C)
- NECTIN2 (nectin cell adhesion molecule 2)
- OSGIN1 (oxidative stress induced growth inhibitor 1)
- OTUD6B (OTU deubiquitinase 6B)
- PNMA1 (PNMA family member 1)
- SPATA24 (spermatogenesis associated 24)
- SYF2 (SYF2 pre-mRNA splicing factor)
- TCP10L (t-complex 10 like)
- TRAFD1 (TRAF-type zinc finger domain containing 1)
- TRAPPC10 (trafficking protein particle complex subunit 10)
- TRAPPC4 (trafficking protein particle complex subunit 4)
- TRAPPC5 (trafficking protein particle complex subunit 5)
- TRAPPC9 (trafficking protein particle complex subunit 9)
- TSLIG3A (tRNA splicing ligase complex subunit 3A)
- UBE2M (ubiquitin conjugating enzyme E2 M)
- UBXN1 (UBX domain protein 1)
- WFDC2 (WAP four-disulfide core domain 2)
